proteasome core complex, alpha-subunit complex
Xenopus laevis, Gene Ontology annotations

The proteasome core subcomplex that constitutes the two outer rings of the proteasome core complex. An example of this component is found in Mus musculus.

Identifier: GO:0019773
Parent terms: is a intracellular protein-containing complex; part of proteasome core complex
Aspect: cellular component
Evidence codes: IEA electronic annotation; ISS sequence or structural similarity

Genes annotated directly (3):
- psma2.L (proteasome subunit alpha 2 L homeolog): part of, IEA; ISS
- psma7.L (proteasome subunit alpha 7 L homeolog): part of, IEA; ISS
- psma7.S (proteasome subunit alpha 7 S homeolog): part of, IEA; ISS

Genes annotated directly: part of, IEA (10):
- psma1.L (proteasome subunit alpha 1 L homeolog)
- psma1.S (proteasome subunit alpha 1 S homeolog)
- psma3.L (proteasome subunit alpha 3 L homeolog)
- psma3.S (proteasome subunit alpha 3 S homeolog)
- psma4.L (proteasome subunit alpha 4 L homeolog)
- psma4.S (proteasome subunit alpha 4 S homeolog)
- psma5.L (proteasome subunit alpha 5 L homeolog)
- psma5.S (proteasome subunit alpha 5 S homeolog)
- psma6.L (proteasome subunit alpha 6 L homeolog)
- psma6.S (proteasome subunit alpha 6 S homeolog)
